Disease: Spot pigmented
Species: Homo sapiens
Database: DisGeNET, all sources
UMLS: C0858864
Class: Disease or Syndrome

Score below 0.1, mostly text-mined (8):
MC1R, BNC2, COL1A2, CYP1A1, IRF4, PRKACA, PRKACB, RALY
